actin filament polymerization
Danio rerio, Gene Ontology annotations

Assembly of actin filaments by the addition of actin monomers to a filament.

Identifier: GO:0030041
Synonyms: actin polymerization
Parent terms: is a actin polymerization or depolymerization; is a protein polymerization
Aspect: biological process
Evidence codes: IBA biological aspect of ancestor; IDA direct assay; IMP mutant phenotype; ISS sequence or structural similarity

Genes annotated directly (5):
- msrb2 (methionine sulfoxide reductase B2): involved in, ISS
- ttc17 (tetratricopeptide repeat domain 17): involved in, IMP PMID:24475127; IBA
- catip (ciliogenesis associated TTC17 interacting protein): involved in, IMP PMID:24475127; IBA
- diaph2 (diaphanous related formin 2): acts upstream of or within, IMP PMID:18941507 | involved in, IBA
- fmnl3 (formin like 3): acts upstream of or within, IDA PMID:25584797

Genes annotated directly: involved in, IBA (5):
- fhdc2 (FH2 domain containing 2)
- si:ch211-218o21.4 (si:ch211-218o21.4)
- si:ch211-236d3.4 (si:ch211-236d3.4)
- washc3 (WASH complex subunit 3)
- washc5 (WASH complex subunit 5)
